ATF6B (activating transcription factor 6 beta)
Homo sapiens, ChEA3 tissue library, skin

Content: genes co-expressed with the factor in samples of this tissue

Co-expressed genes (300):
SCAMP4, TMEM259, RAB11B, GNB2, PLXNB2, TLE5, RAB1B, GRN, GPC1, CIZ1, WBP2, MBD6, CRTC2, SYVN1, CAMTA2, NAPA, HGS, FBRS, FHIP2B, SORBS3, RELA, ZNF865, USF2, CIC, GSK3A,
MINK1, RXRB, RFNG, GRINA, CSNK1D, PPDPF, PNPLA2, HDAC10, EPS8L2, REXO1, TSC22D4, ATN1, EVI5L, CDC42EP1, HSF1, NUCB1, CEP170B, WDTC1, PTPN23, SSH3, CTDSP1, AP2A1, MAPRE3, TBC1D9B, MED25,
ARSA, INF2, CNOT12, SH3GLB2, MAP7D1, TNK2, CTDNEP1, AKT1S1, SHKBP1, LDB1, DVL3, MGAT4B, WIZ, EML3, RAB5C, EPN1, CAPN1, PRKACA, CORO1B, SIN3B, BTBD2, ERF, ZMIZ2, MLF2, DLGAP4,
ATXN2L, TMEM184B, PTMS, CLPTM1, ATP6V0C, RPL28, ULK1, PPP1R12C, FURIN, FKBP8, SCAMP2, ANAPC2, MIB2, PIK3R2, PPP2R5B, LMF2, PFKL, RHOT2, MAP2K2, PLEKHM2, UBXN6, ATP6AP1, TRABD, HSPB1, SCAF1,
SLC44A2, NPEPL1, TPD52L2, ARAF, CYB5R3, CHMP4B, ARHGDIA, TMEM175, MLLT1, DLST, MARK4, KAT2A, TMEM63B, CC2D1A, VPS37C, MAP2K7, TNFRSF1A, ZNF598, CSNK1G2, PPP1R16A, CLASRP, GNAI2, ASCC2, G6PD, SLC75A1,
MYO1C, CLSTN1, BAG6, ADAM15, TOLLIP, MAN1B1, DNAJB2, SLC39A13, SCRIB, MED15, SLC9A1, TFE3, ZC3H3, CNOT3, RARG, INTS11, SCYL1, NDST1, STRN4, TEAD3, FZR1, IKBKG, CHPF, ZNF385A, P4HB,
TBC1D17, BCL9L, ZER1, STAT6, CAPNS1, SNRNP70, PCBP1, RNF167, AGAP3, SLC38A10, GPAA1, PRR14, FLYWCH1, TMEM256-PLSCR3, KIFC2, PLD2, STARD3, ZFAND3, ZNF512B, MXD4, AKT2, KMT2B, AP5Z1, SYMPK, IDUA,
MAPKAPK2, PLD3, GIPC1, RAB35, ATXN7L3, AP2A2, MAPK7, WASH7P, R3HDM4, PPP6R1, PPP1R9B, PLEKHH3, STUB1, SHARPIN, SELENON, RAD23A, RUSF1, TRAF7, RNPEP, REEP4, MED16, UBE2Z, LTBP4, GRK2, ARHGAP23,
ACAP3, SLC6A9, ACADVL, SDF4, GNA11, PITPNM1, GNAS, ZDHHC1, ZFTRAF1, CHMP1A, SH3GL1, UBALD1, RNH1, NFE2L1, STIM1, MAPK3, SLC25A6, ACTN4, SAMD4B, SF3A2, ZNF777, ZDHHC18, ABTB1, GPR137, DOCK6,
RBM42, DMPK, RAI1, RALY, NFKBIL1, LRP10, ZYX, AC138969.4, GDI1, ZSWIM8, RBCK1, FAM234A, HNRNPUL2-BSCL2, SREBF2, TMED9, LZTS2, CD151, BMP1, PACS1, CD81, RING1, CPTP, TP53I13, TEPSIN, GIT1,
NCSTN, AC006449.1, AC006449.2, STK11, OTUD5, SLC2A4RG, RANBP3, MICALL2, UBALD2, SZRD1, USP20, NHSL3, PRKD2, NOXA1, STX5, RP11-2C24.9, GAS2L1, TAGLN2, OS9, TMEM129, PGLS, CCDC9, PIGQ, ATG9A, TAFAZZIN,
PPP1R18, NPIPA1, NISCH, LAMP1, ABHD17A, DNM2, LDLRAP1, CPSF1, CASKIN2, DUS1L, UBTD1, ZDHHC5, CERCAM, RGL2, TOM1L2, SBNO2, TRIP10, ZNF653, MST1P2, PDLIM1, RP1-130H16.18, CDIPT, SPSB3, NELFB, ARF5
